Organism: Homo sapiens
Source: Rat Genome Database disease ontology annotations
Evidence codes: IAGP association of genotype and phenotype

Genes annotated directly (1):
- ITPR3 (inositol 1,4,5-trisphosphate receptor type 3): IAGP from ClinVar; IAGP from OMIM; IAGP from ClinVar PMID:24627108; 1 more

Disease: Charcot-Marie-tooth disease type 1J
A Charcot-Marie-Tooth disease type 1 characterized by distal muscle weakness and atrophy, as well as distal sensory impairment, predominantly affecting the lower limbs and resulting in gait abnormalities that has material basis in heterozygous mutation in the ITPR3 gene on chromosome 6p21. This disease is progressive but highly variable in both age of onset, ranging from early childhood to mid-adulthood, and severity.
Identifier: DOID:0070835
Synonyms: Charcot-Marie-Tooth disease, demyelinating, type 1J; Charcot-Marie-Tooth neuropathy, demyelinating, type 1J; CMT1J
Parent terms: is a Charcot-Marie-Tooth disease type 1; is a autosomal dominant disease
